gamma-delta T cell differentiation (GO:0042492)
Mus musculus, miEAA, GO Annotations indirect mature

microRNAs (13):
mmu-miR-1192 mmu-miR-1197-3p mmu-miR-135a-2-3p mmu-miR-24-3p mmu-miR-30e-5p mmu-miR-329-3p mmu-miR-362-3p mmu-miR-466f-3p mmu-miR-466i-3p mmu-miR-466m-3p mmu-miR-466o-3p mmu-miR-491-5p mmu-miR-495-3p
